GO0034504 protein localization to nucleus
Mus musculus, miEAA, miRWalk GO mature

microRNAs (21):
- mmu-let-7b-5p
- mmu-miR-106b-5p
- mmu-miR-125b-5p
- mmu-miR-145a-5p
- mmu-miR-149-5p
- mmu-miR-17-5p
- mmu-miR-181a-5p
- mmu-miR-20a-5p
- mmu-miR-26a-5p
- mmu-miR-29a-3p
- mmu-miR-29b-3p
- mmu-miR-30e-5p
- mmu-miR-324-3p
- mmu-miR-324-5p
- mmu-miR-326-3p
- mmu-miR-340-5p
- mmu-miR-425-5p
- mmu-miR-466h-5p
- mmu-miR-758-3p
- mmu-miR-7b-5p
- mmu-miR-9-5p
